Organism: Homo sapiens
Source: Harmonizome dataset CTD Gene-Chemical Interactions
Set type: chemical
Association: gene-chemical associations by manual literature curation
Measurement: association by literature curation

Genes (40):
CAT, HRAS, PTPN1, PF4, MERTK, MAPK1, ITGB1BP2, MAPK3, PPP5C, PDGFB, FGB, SIRT3, PFKM, ALB, TYRO3, ITGA2, SELP, AHR, FGA, CD40LG, GAS6, DTYMK, CHORDC1, ITGB3, TALDO1,
CYP2C19, NOS2, P2RY12, F2, IL6, AXL, CFTR, FGG, THBS1, HSP90AA1, GAPDH, ITGA2B, NT5E, PPBP, PGP

Gene list: Adenosine Diphosphate
Link: http://ctdbase.org/detail.go?type=chem&acc=D000244
